Organism: Caenorhabditis elegans
Source: WormBase phenotype annotations

Genes whose perturbation gives this phenotype (7):
- polg-1 (DNA-directed DNA polymerase): (allele) WBPaper00053883
- ucp-4 (UnCoupling Protein (mitochondrial substrate carrier)): (RNAi) WBPaper00040122
- unc-52 (Basement membrane proteoglycan;Basement membrane-specific heparan sulfate proteoglycan core protein;Ig-like domain-containing protein): (allele) WBPaper00046120
- unc-112 (Protein unc-112): (allele) WBPaper00046120
- unc-105 (Degenerin-like protein unc-105): (allele) WBPaper00049933
- gas-1 (putative NADH dehydrogenase): (allele) WBPaper00042217
- let-2 (Collagen alpha-2(IV) chain): (allele) WBPaper00049933

Phenotype: mitochondrial respiratory chain variant
The activity, composition, or organization of the complexes of the electron transport chain, embedded in the inner mitochondrial membrane, differ from controls.
Identifier: WBPhenotype:0002142
Synonyms: mitochondrial electron transport chain variant; MRC variant
Parent terms: is a mitochondrial metabolism variant
Child terms with annotated genes: mitochondrial respiratory complex II variant (2)
